Set: Postpiriform transition area
Species: Mus musculus (genes given as human orthologs)
Database: Harmonizome dataset Allen Brain Atlas Adult Mouse Brain Tissue Gene Expression Profiles
Set type: tissue
Association: gene-tissue associations by differential expression of gene across tissues
Measurement: gene expression by in situ hybridization

High expression (1194):
TRPC4AP, ILF2, SLC17A4, EXOC7, GARIN5A, BLCAP, CCDC148, EIF2AK3, SDHA, L2HGDH, EPB42, FBXL6, STKLD1, TAOK1, PTX3, FAM241B, SEC63, POLD4, STAT3, PRKAG2, GMPR2, MZB1, ABHD16A, LHFPL1, BCL2L2,
ZNF395, MICU2, GINS3, CYB5B, MRPS31, UNCX, CMTR1, NKAIN2, CRACR2A, BEX1, CEP55, SH3BP1, RIOK3, RBM26, FEM1A, EBNA1BP2, HIPK4, PTPRK, FNBP4, NCAPH2, DPP10, SPPL3, ANKRD26, OSBPL10, ADAM33,
ANKEF1, A1CF, STARD7, CAMKMT, GNPAT, TNPO3, RBM10, ZXDC, NVL, VPS35, BCCIP, SCYL1, PODNL1, GFM2, PCNX1, RNF130, FAM149B1, ATG12, DCAF7, WSB2, CLSPN, UBIAD1, UCMA, PTGES3L, CPLX4,
N4BP2L2, DPY30, ZBTB40, LHX2, CTDSPL2, RALB, PPP1R9B, CLIC5, MED24, SHTN1, AUP1, ANAPC16, GLO1, RIOX2, CCDC39, ILKAP, BLK, TMEM234, MYL6, HHIPL2, ZNF593, DUSP26, GABRB3, HEATR1, PRR3,
MYRIP, ZNF226, GALNT18, CAPNS1, HAUS8, EIF3H, ZNF652, USP10, CNOT1, GMIP, ABHD14B, PRKCI, YEATS2, DNAJC13, MED23, ACVR2A, RMND1, TTC14, EPB41L1, ZKSCAN8, TRH, YPEL1, UEVLD, CCDC70, STIM1,
KRI1, MRPS33, ZNF148, EIF4EBP2, GPR61, STX11, CORO1A, APOM, XPO7, TMEM138, EDF1, ANAPC13, ARHGEF28, HRAS, TFPT, TRIM56, PCYOX1, MACO1, TARM1, BOP1, PRELID2, ENTPD7, STRIP1, MAPK14, NFU1,
ZNF560, MRPL44, SMPD4, SLITRK5, ACTG1, MDC1, PFDN1, MAPK7, TWSG1, FSTL3, HOOK2, TAF9, CEP152, SERTM1, NEURL4, RXRB, HSH2D, TEX38, CHCHD6, HBS1L, CPPED1, EGLN2, ZDHHC21, SLC35D3, VTI1B,
MYH11, PFKL, EPHA3, ZNF316, RAB19, MACROD2, SLC25A44, GSTK1, SGIP1, LMO7, COPZ2, HSD17B13, RAB43, RFX3, SLC35A1, PTRH2, LPCAT3, CD1D, KIFAP3, PPP4R3B, FGL1, QTRT1, ACTL6B, TXK, MDFIC,
ASH1L, FFAR2, MED20, C8orf34, LCMT1, SNX12, EFNA1, JAZF1, LACTB, BNIP1, SP7, SLC19A2, RBCK1, TMPRSS11E, RAI1, HIP1, ARTN, ASCC2, RAB27A, NEO1, C12orf42, ZNHIT6, TRIM45, CBX3, EIF2B4,
ARSA, CBR1, SLC35A4, ARF4, SSR3, PDE6D, TIAM1, GINS4, FBXO6, ITIH1, KRT28, CPD, MRPL37, DIO3, ASGR1, GNPNAT1, SMOC1, RARS1, TCEAL5, CPE, PFKFB4, TBX20, PRPF39, LRRC45, MSC,
DNAJB12, DR1, YJU2, KCNC4, PPFIA2, ENTR1, PIBF1, CADPS2, AP2S1, ETS1, RBFOX2, FSD2, PRKCZ, FOXJ3, CCDC57, YIPF5, IRX6, CD68, KCTD6, ADGRG2, GORASP1, TPP1, TGFB3, TAS2R42, SLC26A8,
TRAF7, PTPN23, LPAR3, TRMT1, MIP, HOXD4, CELSR2, NCAM2, OCRL, ZDHHC5, CEP170B, LPAR4, RPUSD1, DSC3, MYH3, PLXND1, SOX12, MEAF6, CENPN, NR2F1, SAMD4B, USP1, NOL11, STX12, COMMD10,
TMEM247, ESS2, CNPY3, CFAP298, LARP1, MIS12, ABCC1, EIF2B2, SOFU1, PRPF8, WDR74, MARK3, CRK, NTM, ZNF280B, KCNV2, TRAFD1, DDX54, RCOR1, SLC4A10, SEC16A, MSTN, AKIRIN1, UTP18, ADGRB3,
ASF1B, ERP27, CIAO1, WDR18, OSBPL6, RNF25, CETN3, E2F4, CSNK2B, DERL1, PTPN6, SEC22A, RAB23, TPM3, TMEM9, TBC1D10B, RPS7, ERICH3, RPS6KB1, IL27, HSD3B7, USH1C, NAP1L4, REXO2, BHLHE23,
PIANP, GCC2, TOMM6, ERN2, URB1, XDH, B4GALNT3, APEX1, KCTD4, CBL, UBE2Q1, COX6B2, SLC9A4, GJB2, CABLES1, VPS4A, ZC3H4, TRIM63, SPRYD4, NEURL1B, DMC1, LIME1, SLC34A2, CCDC54, THRA,
H2AC25, ARHGAP1, LOC100130301, TRAPPC6B, MBD5, ANKRD49, THAP2, NUDCD3, LUZP2, KRAS, DDAH2, MTERF4, CSTF3, ARSB, VPS53, UIMC1, ZNF446, MYH4, GPN2, PIM2, PARD3B, HSPA1L, USP7, HMOX2, DHX30,
SLC25A35, CARM1, TFDP2, SCN11A, GPR162, OTOL1, BARX2, CENPT, SSU72, ACTR2, GPR85, FGD2, KDELR1, DCBLD2, ZBTB33, ANAPC7, PHKA2, BBS7, DPH7, SLC2A3, B4GALT6, NSUN5, RNF122, BMP5, ACKR4,
BID, TMEM128, OLFM1, GPS2, WAC, MANBAL, TFCP2, NFX1, COPS8, GPR155, PROZ, DNAJC28, PCK2, RGS14, VDAC1, KANSL1L, FAM162A, MAPK1, NPM2, ELK1, RRP15, CCN3, VPS37A, RNPS1, ENDOV,
KCTD14, CHRNA7, CILK1, MAP3K12, PDIA3, SUN5, DHDH, RIPOR2, NLRP4, GRHL1, NCOA2, SLTM, COX7A2, FCSK, MYBPH, POC1A, SIX1, NEIL3, SRR, HNRNPUL2, ZDHHC1, CCDC59, ODAD3, ATP13A3, PECR,
ARHGEF9, TBC1D19, NECTIN1, PSMB5, PADI6, SHCBP1L, SPTY2D1, SOX6, ATG10, CD40LG, LIMA1, PRICKLE3, MEP1A, CDC34, STK40, SLC35D2, SBNO1, FUCA2, ZNF483, CDYL, RNF2, CCDC182, AASDH, FCRL1, ENTPD6,
MORC2, ADNP, PIK3AP1, C11orf97, TSC22D2, SLC25A22, CREM, MAPK3, RPS24, EIF3G, PRR12, TMEM38A, BRD7, CREBRF, UTP14A, CGRRF1, CDH13, PUM3, LYRM9, SMAGP, EIF2AK4, TLR1, MTFP1, ENSA, SPRY1,
DPM2, EFTUD2, SCN4A, IQGAP3, LARS2, GUCA1B, FILIP1, LY96, MAMSTR, PGBDF, CKAP2, IRGC, ADGRL2, B3GNT4, SKAP2, WRAP53, PLCZ1, CAVIN2, EDAR, CCNY, TEAD2, AIF1L, RNF10, PLAUR, LCK,
CLIP4, FAM124A, CYP8B1, MEP1B, GLCE, PODN, GPR156, MRPL27, LIPN, SSTR1, TAS2R39, RARG, NOC2L, PRRC2B, RILPL2, HSPA14, ZCCHC3, SRBD1, ADGRF3, DNASE2B, AP4B1, REEP6, MPDZ, E2F3, SYNJ2,
NRAS, MRPL36, SLC6A7, BCAT2, POLR3C, PI4K2B, GNAI1, ECSCR, TMEM11, GABRA3, NUPR2, EIF3B, ZNF697, EEFSEC, NOP16, LRRIQ1, CNIH3, PPP1R15B, ABTB1, EFNA3, BKGD, TRIM60, ZFAND5, DDX39B, MSH3,
ZDHHC13, RPL3L, ZC3H12A, ROR1, TRIM24, ETNK2, SLC30A3, AK5, NANOS2, BCDIN3D, FBXO45, TAX1BP1, MPDU1, OR11H6, PIH1D1, UCP1, ELF2, YME1L1, ERLEC1, CYBA, ANKRD46, IFT56, HCAR1, TOP3B, MMADHC,
SUCNR1, HLCS, G6PC2, TRAPPC2, LOC101928220, BRD3, CALHM4, TIMP2, PTPRG, SH3BP4, IL18BP, RCVRN, MYOF, RAPGEF4, CPNE6, MYBBP1A, NPPC, FOXC1, EIPR1, SLC26A2, ZFP42, ZC3H18, RAB3A, SLC16A14, DGKG,
FETUB, AP3B1, TEFM, NABP2, BCL2L11, HIC1, VPS11, USP30, CACNA1E, GPX6, MAFF, ACP2, MTDH, CASP3, TSPAN13, KIFC1, PLA2G15, HSD17B10, PDZD11, MRPL40, CCDC181, FLOT2, FGF6, OXCT1, MIOS,
SLC71A1, CFAP53, CELF5, TBPL1, EMC3, EHBP1, ODAPH, AMZ2, ASTL, NFYB, SYT17, MPV17, CXCL13, SNAPC1, EFNA2, HNRNPD, CHEK1, ARHGDIA, TINAG, LAT2, RPS6KL1, MGAT5B, CCT2, UBL4B, ETV4,
TWF2, DIS3L2, KCNN4, SF3A1, STN1, CA5B, TPPP2, SET, POLR1D, CD226, KANSL1, AUTS2, FHIP1B, HMBS, PRDM10, PTH2R, TMLHE, PKNOX2, SRP14, MED10, OTUB2, PLBD1, C5, PLPBP, MTPN,
ALDH6A1, GABPB2, IPO13, NSMCE1, WDR72, ZNF319, SEC23IP, DNAAF6, LRRIQ3, GSTM2, MAML3, MCEMP1, PEA15, CIMAP1D, TP53I11, GPR62, NLRP5, DNAJC16, ATP2B4, ITGA2B, PER2, ZC3H11A, SUGCT, RAB24, RBM15B,
ENTPD5, INTS7, PTDSS2, AQP11, PRPF6, KRT23, ZBTB22, PCDHB14, EXOSC7, RAB17, LIG4, MAN1B1, FBF1, PRSS38, SLC2A4, TFDP1, HOOK1, MMP12, NTMT1, LRRC66, RBM22, DLX3, DDI2, YWHAB, CRTC2,
RFX2, ANTXR2, HES5, OTOA, ZNF282, ANGPTL4, ARPP21, BPTF, PRKAR1B, TRARG1, PPOX, SLC10A7, RGS3, INTS13, RHPN1, YBX2, ADAD2, ZBTB2, NAA10, NLE1, NPBWR1, LLGL2, S100A9, ESRP1, LYSMD4,
DTNB, TERF1, NMT2, AGFG2, FGF2, ACOT12, ZBTB48, GAB3, CAV2, JMJD6, ARHGEF5, PPAN, P3H4, DRC4, FDFT1, HOXA7, MARS2, PDK1, CCDC22, AP3S1, TOPORS, NUMBL, MARCHF4, NEDD8, PHF23,
ARL11, SHISAL2B, PTCRA, GDA, COL4A1, MYO9B, CAMK2D, ERF, BTBD9, IFT38, WARS2, PCSK9, XPOT, PYGO2, TMEM185A, SLC52A2, UGT2B10, SIGLEC10, EPN2, TRPC5, HOXD1, MEGF8, CFAP410, MRPS6, JMJD4,
KIF18A, ARFIP2, TMUB2, DUSP4, NTSR1, FNDC3A, NUDT14, XKR8, PTS, APBB1IP, AADAC, GPR152, NEGR1, GCK, CAMK2A, MARCHF9, PIGO, ITGB3, C5orf52, CEP95, B4GALT3, TFAP2B, SLC35G6, USP15, CHIA,
TMED4, RND3, FOXN2, BSN, PSMD10, HABP2, CNEP1R1, C6orf141, HORMAD2, LDAF1, WDR33, GP1BA, TECPR2, FKBP6, GATB, SNX24, CLRN3, CAMK1D, BROX, HSD3B2, AUNIP, MMRN2, DHX32, XKR4, ECM1,
TPX2, MSRB1, MBLAC2, ARID4B, STIM2, PKM, BRPF3, NOP56, WDR13, SPATS2, SAMD7, FOXB1, TNNI3, CCDC169, GNAT3, TAF1A, HOXB3, CAMKK1, DOK2, GTF2A2, CD19, BIN3, CLN6, KLHL41, LZTS3,
CNTD1, KIF15, DAP, CDCA2, VPS16, EID3, CCDC73, RASSF7, FKRP, DPF2, RNASE6, EYA1, RASGRP4, TOMM20, RTN4RL1, GRPR, ACKR1, NCKAP5, LMBRD1, IL13, AMDHD2, CCNK, SMIM8, KIF11, MYOG,
TSPEAR, ARMH1, MSL2, ACVR1, PAX9, MFAP2, KLRG1, SYNPO, CUL1, SMG8, HESX1, MED22, PALM2AKAP2, PABPC1, NUF2, PDCD4, RNASEH2B, TMEM121B, YIPF4, GABRA2, ASB5, BRDT, TSGA13, LYPD1, CNOT10,
CNOT3, WTIP, TRIM25, KRT79, DYRK2, AMBRA1, LRRC57, RUFY4, GUCY1B1, TMEM167B, PSMA5, CRLS1, PCGF1, PRR15, SOCS2, CD274, MCRS1, SPMIP3, CDC6, IKBKB, CCL2, SMO, RADX, ISLR2, RASGEF1A,
METTL6, DDHD2, ZHX1, CMSS1, RTL4, TRRAP, RPS19, SNRNP70, PAFAH1B2, FCMR, TRAM2, ADCY9, VAMP8, BAZ1A, ATOH8, MAPRE1, NPR3, PGM2L1, PPM1J, AGXT, FOXN4, RABEP2, ARMC8, TRHR, MBNL2,
ADGRB1, CFAP276, AOC3, RASAL1, PKN1, NDEL1, COL23A1, ROM1, HPS4, OS9, SLC9B1, CDK9, DGKK, MTCL3, BHLHA15, RPL5, GPR143, CNOT6L, MAF1, JAML, TENT5A, USE1, ZC3H12B, HOXB9, RNF208,
SRGAP2, HTRA4, DPYD, DSC1, FXN, FAHD1, LOC728637, PTPRO, CREB3L4, EDA2R, SLC38A7, HMG20B, NMUR1, HPCAL4, JPT1, ORC4, COL7A1, FAM131A, ATAD1, CD6, MDK, SLC7A14, CACNA2D1, IDH3A, TNRC6C,
OLFML3, ARHGAP32, CCDC137, TMC5, IFT22, SSBP2, CREB1, TUBB2A, PRR23A, PDSS2, SPATA24, HOXC13, AP5M1, CMBL, TAS2R14, HDAC1, WNT7B, SERP2, HAND1, ARPC1A, ANKS4B, DZIP1L, SNAI2, NSG2, GLE1,
COMT, TYW5, GABBR2, ZNF277, FSCN1, GPATCH2, ARR3, ACSS3, AREL1, PBX2, SNRPA1, ZBTB10, PSPH, CD209, DHRS11, KCNF1, RAC1, UCHL5, ATG16L1, ANKRD33B, FAT1, ERO1A, PDE11A, MKLN1, ACVR1B,
WWTR1, ARHGAP17, PATZ1, GIPR, IFT52, PRKCQ, ABHD16B, GID8, PCLAF, CABP2, CD247, SMG6, HSD17B14, PXDN, AIPL1, IP6K3, GLIS1, KICS2, PCDH19, TIMM17B, MBNL3, LOC100132146, KNG1, FBXL21P, TRMT6,
SORBS2, B3GALNT1, SLC30A1, PUS10, BCKDK, NUB1, ENDOU, NELL2, VPS37C, LARGE1, COX17, AQR, LIMD1, SOX18, POC5, DNAAF5, ADAMTS12, SCNN1A, CENPB, PPP2CA, NAIF1, DMWD, HDGF, DRP2, AMELY,
ZNF777, UBQLN1, KLHL26, HERC6, RASEF, OTULINL, CAMK1G, ZNF623, PRR14, YPEL2, RBPJ, ERP29, RRP12, CRH, LRRC2, ARFGAP3, ITPRID1, EFL1, RTN1

Low expression (413):
TREX2, FITM1, GAREM2, IDH2, LPAR1, FOXR1, PAQR7, PTAR1, ZNF251, DNMT3B, MARCHF3, NFIA, SHROOM4, A4GALT, SORBS3, AHNAK, KLK6, NTN4, PGM3, SCRN2, HIP1R, FAM184A, MOBP, MYL12B, SLC38A2,
TSACC, RBM27, PIP4P2, CSRP1, HOXB2, NCOA4, CACNA2D2, GNB3, LDB1, SLC9A1, TBX2, RCAN2, HCN3, PHACTR4, AIG1, C9orf152, LINGO4, TTPA, NEURL2, NDUFAB1, METRN, RAB21, PBLD, NIPSNAP2, LYNX1,
NR1H2, ANKMY1, STK11, ACSL3, COTL1, BCL6B, ABCC4, NOVA1, PTGDS, VMP1, TMX3, ZSWIM2, IGF2BP1, ALDH5A1, DENND4B, C11orf52, ZFHX4, CCL11, OR3A3, FIBP, SFXN5, ABHD10, IQSEC3, CRYAB, PSMB6,
CKB, RBMS1, FBXW10, CMA1, CLCA4, RAB3IL1, CTNNA1, LPO, DBR1, SLC35E1, HADHB, BEAN1, THEM5, SEPTIN7, MORN2, PCYT2, PCYT1A, ALDH1A2, AMBN, MRPS11, C11orf65, SCAMP1, PPA1, ITGB1, PPIE,
S100A3, PEX13, DNAH7, NIPSNAP1, SPICE1, DDR1, SHD, FBXO28, SNRPD1, RTL8C, ZNF658, MARCHF8, SNX19, LIF, NDUFA1, SLC25A33, MB21D2, COXFA4L2, DNAJC6, DDX17, ACBD3, MUM1, FNTA, AWAT2, BSND,
TCP11X2, NOG, CARMIL1, FOXD4, NIPAL4, PCDHB2, ARL3, CCNDBP1, SV2A, TRIM6-TRIM34, COX4I1, KCNMB2, PRPS1L1, CFH, OPALIN, PLCB4, DPEP2, CSHL1, PODXL2, WNK1, SLC1A7, SLC34A1, RBL2, C20orf141, KCNJ10,
SLC39A13, TNS2, TAGLN3, GAB1, DNMT1, SHC1, FBXO33, HDHD2, RPS14, CPSF1, ITIH2, ANXA5, GSN, GJC3, LOXL4, KRTCAP3, TTYH2, CKAP2L, FRS3, CHMP2A, RARRES2, ALDH9A1, DYNLT5, UBXN7, OR8I2,
GOLPH3, AHCY, SYT3, MAP2K6, CWF19L2, SLC9A8, RPL14, ZNF444, GEMIN7, CSRP2, FNDC5, MMP23B, SERINC5, CEP43, PTGFR, KCNG4, BEND3, MBP, MAP2K7, CMPK2, SMARCC2, HIPK2, AUH, HSPA9, VIM,
CLTRN, OR1M1, CPEB2, CD82, LRRC10B, CHCHD3, ASPA, GBE1, MXD3, MIEF2, KPNA7, WBP1, AP2A1, CCBE1, SPATA3, ZKSCAN5, PSEN1, CNTN6, FADS6, COPA, EPAS1, TSC22D3, FRYL, ABHD4, ENO3,
SLC9D1, KMT2A, PLPP7, ABCB10, CYP11A1, KLRG2, AQP1, CD9, SRP72, OSBPL9, LHFPL6, DOCK11, PLAAT1, PPM1B, CLDN11, LIN7C, ENPP2, PRPSAP2, RAB31, CHGB, USP42, DRAXIN, PLIN4, PKN3, PHACTR3,
SLC11A2, PKNOX1, MOV10L1, ENDOG, PIK3CA, TNNT1, CHCHD10, SLC44A1, MAST1, UTF1, ANKDD1B, AZIN2, NDUFA3, UBE2Z, EDIL3, ANKRD34B, SLC12A2, PSAT1, UCK1, PPP1R14A, CD151, TMEM192, WDR44, KRT31, NT5C3A,
TREML2, DNAJC5B, FASTKD3, MON1B, HSPG2, ITGAD, KBTBD3, TAF15, LEPROTL1, MCAM, TTLL5, FAM234B, CLIC4, OSER1, SESTD1, PPIL6, CRYBA2, PLP2, UQCR10, PEX7, RAP1GAP, SEC24C, PLEKHH1, OR4K2, PRSS27,
PDCD6IP, ATP1A2, FA2H, EMC8, MRPL13, ITM2A, ATP6V1G1, TBC1D15, RC3H1, CKAP5, FCHSD1, KIF13A, MAGEA11, H1-6, DESI1, MIF4GD, GULP1, RACK1, SNAPIN, MAPT, CDKN1B, PCBD1, MRPS9, GPAT4, EPS15,
SLC4A9, MSI1, VWF, PHETA2, RAMAC, H3C15, INKA1, RAB11A, NEDD9, PLD5, SMARCAL1, SELENOP, USP54, OR2AG1, GABRG3, ADORA2A, RND2, P2RX5, FAN1, SGK1, ESAM, ZFP30, TM9SF4, MSANTD3, IDH1,
PUF60, TXNDC16, IMPG2, DHRS13, NIPBL, NBAS, PLOD1, SLC25A27, MAG, SUCLA2, SCG2, RANBP6, KRTDAP, FBXO3, TAAR6, IK, SLC4A3, GPANK1, SLC25A10, NAA30, ERGIC2, RMND5A, FBXO17, DIP2B, HAPLN4,
SLC12A8, ARHGEF40, OPN3, ZNF579, CD164, CCT3, UROD, CERS2, RIC3, ERG, OR1L6, TTC39A, SUCLG1, ZNF567, C1GALT1C1, NSMAF, TRIM31, LIPM, IAH1, SIGLEC8, CYP27A1, ZNF775, HSPA5, MCMDC2, KIFC3,
CENPO, CSF1, FRMPD4, STEAP3, TMX2, NPHP3, UCK2, PEX3, CENPF, ANXA1, LPAR6, DCUN1D5, SIRT2
